# TG(20:4(8Z,11Z,14Z,17Z)/22:6(4Z,7Z,10Z,13Z,16Z,19Z)/20:5(5Z,8Z,11Z,14Z,17Z))

Organism: Homo sapiens
Source: Harmonizome dataset HMDB Metabolites of Enzymes
Set type: metabolite
Association: protein-metabolite associations by manual literature curation
Measurement: association by literature curation

Genes (34):
APOA1, APOA4, APOA5, APOB, APOC3, APOE, CD36, CEL, CES1, CETP, CPT1A, CPT1B, CPT2, DGAT1, DGAT2, LIPA, LIPC, LIPE, LIPF, LIPG, LPL, MGLL, MOGAT1, MOGAT2, MOGAT3,
MTTP, P4HB, PLB1, PNLIP, PNLIPRP1, PNLIPRP2, PNPLA3, PNPLA4, SLC27A1

Link: http://www.hmdb.ca/metabolites/HMDB55677
